PMC2927928__F3
Homo sapiens, Harmonizome dataset PFOCR Pathway Figure Associations 2024

Molecular pathways involved in pancreas and liver differentiation from hES cells (Pathway Figure Optical Character Recognition, )

Study: PMC2927928
Link: https://pfocr.wikipathways.org/figures/PMC2927928__F3.html
Set type: pathway
Association: protein-pathway associations extracted from figures in published literature
Measurement: association by literature curation

Genes (9):
SOX9, NKX6-1, PDX1, PTF1A, FGF10, FGF2, AFP, FOXA2, ALB
